Disease: Neonatal Hypotonia
Species: Homo sapiens
Database: DisGeNET, all sources
UMLS: C2267233
Class: Disease or Syndrome

Score 0.3 or more (6):
- MECP2 (methyl-CpG binding protein 2)
- ABAT (4-aminobutyrate aminotransferase)
- LETM1 (leucine zipper and EF-hand containing transmembrane protein 1)
- RRM2B (ribonucleotide reductase regulatory TP53 inducible subunit M2B)
- CHST14 (carbohydrate sulfotransferase 14)
- KANSL1 (KAT8 regulatory NSL complex subunit 1)

Score 0.1 to 0.3 (159):
RYR1 HSD17B4 LAMA2 MTM1 SLC16A2 MAGEL2 ACOX1 ACTA1 BIN1 ATP2B3 DST BRAF CFL2 CHKB CHRNA1 CHRNB1 CHRND CHRNE CNTN1 COL6A1 COL6A2 COL6A3 COL12A1 CPT2 DLAT
EEF1A2 EGR2 FKTN FGFR1 FOXG1 FLNA GATA6 GLS GRIA4 H1-4 HADH HNF4A HNRNPK IGHMBP2 SNHG14 ITGA7 KCNQ1 LMNA MAG MT-TE MUSK MYBPC1 MYH7 NDN NEB
NFIX NONO OCRL PEX1 PEX6 PEX10 PLOD1 PRKAR1A PRPS1 PURA PEX2 RAPSN ATXN7 SCN4A SDHA SDHD SFTPC SLC6A8 SNRPN SOX10 ABCC8 SYT1 TAF6 HNF1A TGFB3
TNNT1 TPM2 TPM3 TUFM MKRN3 KAT6A PDHX KMT2D CNTNAP1 CASK HERC2 AP4M1 TRIP11 PEX16 MED12 SLC12A6 TSFM MKRN3-AS1 KLHL41 POMT1 TBR1 AP4B1 PRDM5 MAPK8IP3 CAMTA1
AP4E1 NPAP1 SH2B1 AHDC1 PGAP2 PCLO MRPS16 COQ4 IER3IP1 CCDC174 KCNK9 UPB1 TUBA8 TMCO1 PHIP VPS53 PEX26 CCDC88A ALG1 LMOD3 PDSS2 LYRM4 SELENON GATAD2B ARID1B
PIEZO2 IFIH1 NSD1 FKRP GNPTAB SLC25A22 PGAP1 CLPB POMK UQCC2 MEGF10 NKX6-2 ZNF469 SHANK3 TIMM50 EARS2 DNAJC19 GLYCTK NADK2 IRAK1BP1 PWAR1 VPS13B ARX EBF3 SUMF1
SNORD115-1 NEXMIF KIF7 ERCC6L2 ALG11 SDHAF1 CRPPA PWRN1 SNORD116-1

Score below 0.1, mostly text-mined (4):
PREPL, CLCN4, SLC3A1, SCO2
